TG(15:0/22:4(7Z,10Z,13Z,16Z)/18:4(6Z,9Z,12Z,15Z))
Homo sapiens, Harmonizome dataset HMDB Metabolites of Enzymes

Link: http://www.hmdb.ca/metabolites/HMDB43592
Set type: metabolite
Association: protein-metabolite associations by manual literature curation
Measurement: association by literature curation

Genes (34):
APOA1, APOA4, APOA5, APOB, APOC3, APOE, CD36, CEL, CES1, CETP, CPT1A, CPT1B, CPT2, DGAT1, DGAT2, LIPA, LIPC, LIPE, LIPF, LIPG, LPL, MGLL, MOGAT1, MOGAT2, MOGAT3,
MTTP, P4HB, PLB1, PNLIP, PNLIPRP1, PNLIPRP2, PNPLA3, PNPLA4, SLC27A1
